Organism: Homo sapiens
Source: Enrichr library PFOCR Pathways 2023
Set type: genes read from a pathway figure of a published paper
Resource: https://pfocr.wikipathways.org/

Genes (9):
TCN1, CD46, NOTCH1, CD28, CTSL, C3, C5AR1, IL7R, C5

Gene list: PMC7478175 F7
Study: PMC7478175
